# 2-methylbutyryl-CoA dehydrogenase deficiency

Organism: Homo sapiens
Source: Orphanet rare diseases and associated genes

A rare organic aciduria characterized by impaired isoleucine degradation with increased plasma or whole blood C5 acylcarnitine levels (typically observed in newborn screening) and increased urinary excretion of N-methylbutyrylglycine. The condition is usually clinically asymptomatic, although patients with muscular hypotonia, developmental delay, and seizures (among others) have been reported.

Associated genes (1):
- ACADSB (acyl-CoA dehydrogenase short/branched chain): disease-causing germline mutation(s) (loss of function), PMID:20547083

Identifier: ORPHA:79157
Parent terms: is a Classic organic aciduria; is a Neurometabolic disease; is a Amino acid or protein metabolism disease with epilepsy
